normal beta-glucan level
Schizosaccharomyces pombe, PomBase single-locus phenotype annotations

A cell phenotype observed in the vegetative growth phase of the life cycle in which the amount of beta-D-glucan measured in a cell is normal (i.e. indistinguishable from wild type).

Identifier: FYPO:0001078
Synonyms: normal beta-D-glucan level; normal beta-glucan level during vegetative growth; normal cellular beta-glucan level
Parent terms: is a normal polysaccharide level
Child terms with annotated genes: normal cell wall beta-glucan level (2)

Genes whose perturbation gives this phenotype (4):
- bgs1 (primary septum and spore wall linear 1,3-beta-glucan synthase catalytic subunit Bgs1): cps1-12 (unknown, Not assayed or wild type, Enzyme assay data) PMID:9401022
- pck1 (protein kinase C (PKC)-like Pck1): pck1+ (wild_type, Overexpression, Substance quantification) PMID:10504305
- rho1 (Rho family GTPase Rho1): rho1+ (wild_type, Overexpression, Substance quantification) PMID:8887550
- yam8 (plasma membrane stretch-activated calcium ion channel Yam8): yam8delta (deletion, Enzyme assay data) PMID:11016847; ehs1-1 (amino_acid_mutation, Not assayed or wild type, Enzyme assay data) PMID:11016847

Further genes annotated to more specific terms (2):
- aah3 (GPI-anchored glycosyl hydrolase family 13 protein)
- pmr1 (P-type calcium transport ATPase Pmr1)
